ionotropic glutamate receptor signaling pathway
Caenorhabditis elegans, Gene Ontology annotations

The series of molecular signals initiated by glutamate binding to a glutamate receptor on the surface of the target cell, followed by the movement of ions through a channel in the receptor complex, and ending with the regulation of a downstream cellular process, e.g. transcription.

Identifier: GO:0035235
Synonyms: ionotropic glutamate receptor signalling pathway
Parent terms: is a glutamate receptor signaling pathway; is a ligand-gated ion channel signaling pathway
Aspect: biological process
Evidence codes: IEA electronic annotation; ISS sequence or structural similarity

Genes annotated directly (2):
- glr-1 (Glutamate receptor 1): involved in, ISS PMID:7477293
- nmr-2 (Ionotropic glutamate receptor C-terminal domain-containing protein;PBPe domain-containing protein): involved in, IEA
